PMC7871890 F1
Homo sapiens, Enrichr library PFOCR Pathways 2023

Study: PMC7871890
Set type: genes read from a pathway figure of a published paper
Resource: https://pfocr.wikipathways.org/

Genes (15):
ACE2, IFNAR1, IFNAR2, IFNLR1, IRF1, IRF3, IRF9, JAK1, MAVS, MYD88, STAT1, STAT2, TBK1, TLR7, TYK2
